# antennal lobe glomerulus DC3

Organism: Drosophila melanogaster
Source: Alliance of Genome Resources curated wild-type expression

Dorso-central glomerulus of the adult antennal lobe. It lies lateral to glomerulus DC2 and medial to the posterior portion of glomerulus VA1l.

Genes expressed here (3):
- Or23a (Odorant receptor 23a): (adult stage, in situ reporter) PMID:10903570
- Or83c (Odorant receptor 83c): (adult stage, in situ reporter) PMID:16139208; (adult stage, in situ reporter) PMID:16139209; 1 more
- Toll-6 (Toll-6): (pharate adult stage P8, in situ reporter) PMID:25741726; (pharate adult stage P8, immunohistochemistry) PMID:25741726

Identifier: FBbt:00003963
Synonyms: antennal glomerulus DC3
Parent terms: is a adult olfactory antennal lobe glomerulus
